cell migration involved in coronary angiogenesis
Bos taurus, Gene Ontology annotations

The orderly movement of a cell from one site to another that will contribute to the formation of new blood vessels in the heart from pre-existing blood vessels.

Identifier: GO:0060981
Parent terms: is a cell migration involved in heart development; part of angiogenesis involved in coronary vascular morphogenesis
Aspect: biological process
Evidence codes: IEA electronic annotation

Genes annotated directly (1):
- PDGFRB (platelet derived growth factor receptor beta): involved in, IEA
